Organism: Homo sapiens
Source: Enrichr library GeDiPNet 2023
Set type: genes associated with a disease
Resource: http://gedipnet.bicnirrh.res.in/

Genes (17):
ADGRV1, COL11A2P1, EXOC1, FGFR3, GABRB1, HLA-DPA3, HLA-DPB2, HLA-DQA1, HRAS, KRAS, LINC01445, LTA, LUCAT1, SLC19A4P, STK11, TCF7L1, TP53

Gene set: Cervix Carcinoma
